Organism: Homo sapiens
Source: MSigDB 2026.2.Hs, GO biological process

Members (12):
- GMNN (geminin DNA replication inhibitor)
- INO80 (INO80 complex ATPase subunit)
- DBF4 (DBF4-CDC7 kinase regulatory subunit)
- AICDA (activation induced cytidine deaminase)
- WIZ (WIZ zinc finger)
- DACH1 (dachshund family transcription factor 1)
- NUGGC (nuclear GTPase, germinal center associated)
- CDC7 (cell division cycle 7)
- DBF4B (DBF4B-CDC7 kinase regulatory subunit)
- TIPIN (TIMELESS interacting protein)
- ATRX (ATRX chromatin remodeler)
- BCL6 (BCL6 transcription repressor)

Gene set: GOBP_REGULATION_OF_NUCLEAR_CELL_CYCLE_DNA_REPLICATION
regulation of nuclear cell cycle DNA replication
Exact source: GO:0033262
